Organism: Rattus norvegicus
Source: miEAA, miRWalk GO mature

microRNAs (4):
- rno-miR-132-3p
- rno-miR-21-5p
- rno-miR-23a-3p
- rno-miR-494-3p

microRNA set: GO0048854 brain morphogenesis
